Relations of Homo sapiens ACRBP in curated interaction databases, through Pathway Commons

ACRBP interacts with ARFGAP2 (BioGRID) [PMID 33961781]; ATL2 (IntAct/BioGRID) [PMID 26496610]; BTF3L4 (BioGRID) [PMID 33961781]; CEP164 (BioGRID) [PMID 33961781]; DEPDC1B (BioGRID) [PMID 33961781]; IQGAP3 (BioGRID) [PMID 33961781]; MAN2B1 (BioGRID) [PMID 33961781]; MBD3 (BioGRID) [PMID 33961781]; MTA3 (BioGRID) [PMID 33961781]; MYO5C (BioGRID) [PMID 33961781]; MYO9A (BioGRID) [PMID 33961781]; PTOV1 (BioGRID) [PMID 33961781]; PUS7 (BioGRID) [PMID 33961781]; RIPK4 (BioGRID) [PMID 33961781]; SBNO1 (BioGRID) [PMID 33961781]; SLC25A4 (BioGRID) [PMID 33961781]; SMN1 (BioGRID) [PMID 33961781]; SMN2 (BioGRID) [PMID 33961781]; TOR3A (BioGRID) [PMID 33961781]; ZDHHC13 (BioGRID) [PMID 33961781]; ZDHHC17 (BioGRID) [PMID 33961781].